# nasal septum epithelium

Organism: Mus musculus
Source: Alliance of Genome Resources curated wild-type expression
Aspect: anatomical structure

Genes expressed here (22):
- Ano1 (anoctamin 1, calcium activated chloride channel): (TS22, RNA in situ) PMID:19059364
- Arf4 (ARF GTPase 4): (TS23, RNA in situ) PMID:21267068
- Arhgef25 (Rho guanine nucleotide exchange factor 25): (TS23, RNA in situ) PMID:21267068
- Atp1b1 (ATPase, Na+/K+ transporting, beta 1 polypeptide): (TS23, RNA in situ) PMID:21267068
- Cfap57 (cilia and flagella associated protein 57): (TS22, RNA in situ) PMID:21574244
- Dpyd (dihydropyrimidine dehydrogenase): (TS23, RNA in situ) PMID:21267068
- Gstm1 (glutathione S-transferase, mu 1): (TS21, immunohistochemistry) PMID:38619065
- Irf6 (interferon regulatory factor 6): (TS22, immunohistochemistry) PMID:16245336; (TS22, RNA in situ) PMID:16245336
- Mafb (MAF bZIP transcription factor B): (TS22, immunohistochemistry) PMID:20436469
- Memo1 (mediator of cell motility 1): (TS23, knock-in reporter) PMID:26746790
- Mir200b (microRNA 200b): (TS21, RNA in situ) PMID:22261924
- Omp (olfactory marker protein): (TS24, knock-in reporter) PMID:18214836; (TS22, knock-in reporter) PMID:18214836
- Or10k2 (olfactory receptor family 10 subfamily K member 2): (TS26, RNA in situ) PMID:18214836; (TS24, RNA in situ) PMID:18214836
- Or11m3 (olfactory receptor family 11 subfamily M member 3): (TS26, RNA in situ) PMID:18214836
- Or2b4 (olfactory receptor family 2 subfamily B member 4): (TS26, RNA in situ) PMID:18214836; (TS24, RNA in situ) PMID:18214836
- Or2c1 (olfactory receptor family 2 subfamily C member 1): (TS24, RNA in situ) PMID:18214836; (TS26, RNA in situ) PMID:18214836
- Or4c3 (olfactory receptor family 4 subfamily C member 3): (TS24, RNA in situ) PMID:18214836; (TS26, RNA in situ) PMID:18214836
- Or4c3d (olfactory receptor family 4 subfamily C member 3D): (TS26, RNA in situ) PMID:18214836
- Or4e2 (olfactory receptor family 4 subfamily E member 2): (TS26, RNA in situ) PMID:18214836
- Or8s8 (olfactory receptor family 8 subfamily S member 8): (TS24, RNA in situ) PMID:18214836; (TS26, RNA in situ) PMID:18214836
- Ptprk (protein tyrosine phosphatase receptor type K): (TS26, RNA in situ) PMID:9510027
- Tgfb3 (transforming growth factor, beta 3): (TS21, RNA in situ) PMID:2401212; (TS22, RNA in situ) PMID:2401212

Identifier: EMAPA:18442
Parent terms: is a nasal epithelium; part of nasal septum
